positive regulation of catalytic activity
Rattus norvegicus, Gene Ontology annotations

Any process that activates or increases the activity of an enzyme.

Identifier: GO:0043085
Synonyms: positive regulation of enzyme activity; up regulation of enzyme activity; up-regulation of enzyme activity; upregulation of enzyme activity
Parent terms: is a positive regulation of molecular function; is a regulation of catalytic activity
Child terms with annotated genes: positive regulation of cyclase activity (5); positive regulation of kinase activity (36); positive regulation of hydrolase activity (30); positive regulation of lyase activity (5); positive regulation of ligase activity (2); positive regulation of oxidoreductase activity (2); positive regulation of ubiquitin-protein transferase activity (2); positive regulation of DNA-directed DNA polymerase activity (2); positive regulation of DNA topoisomerase (ATP-hydrolyzing) activity (1)
Aspect: biological process
Evidence codes: IDA direct assay; ISS sequence or structural similarity

Genes annotated directly (4):
- Fgfr4 (fibroblast growth factor receptor 4): involved in, ISS
- Cib1 (calcium and integrin binding 1): involved in, ISS
- Sod1 (superoxide dismutase 1): involved in, IDA PMID:17324120
- Azin2 (antizyme inhibitor 2): involved in, ISS

Further genes annotated to more specific terms (75):
Acr, Adcy8, Adcyap1, Akap13, Als2, Arhgap35, Atpsckmt, Bcar3, C1qtnf9, Cacna1c, Cacna1d, Cacul1, Cdc20, Ceacam1, Chp2, Chtf8, Dock9, Dstyk, Ereg, Esr1, Fgd4, Fgf1, Gas6, Grn, Hmga2,
Iqsec3, Jak2, Jtb, Lep, Map3k7, Mid1ip1, Mt3, Nf1, Nrg1, Ntrk1, Orai1, Park7, Pdcd10, Pdgfb, Pdgfrb, Plin5, Plscr1, Ppia, Ppial4d, Psmd10, Ptk2b, Rack1, Ralgapa1, Ralgapa2, Ralgapb,
Rap1a, Rapgef2, Rapgef3, Rcn3, Reln, Rfc2, Rgs1, Rgs10, Rgs16, Rgs6, Rgs8, Rhoa, Rtn4r, Sh3bp1, Sipa1l1, Spdya, Srcin1, Srgap2, Stim1, Stk11, Strada, Tab2, Tbc1d2, Thy1, Ube2s
